protein phosphorylation (GO:0006468)
Drosophila melanogaster, FlyEnrichr library GO Biological Process GeneRIF Predicted zscore

Set type: genes predicted for the term from their co-expression with genes already linked to it

Genes (70):
bowl, fz, wg, mirr, ft, hbs, Cep135, pod1, Ser, dlp, Chro, en, nkd, trn, jing, tkv, Gli, PDZ-GEF, Inx2, pon, Fas3, br, brat, tara, N,
ed, fj, uif, psq, DCP2, Wnt5, fz2, Ino80, PlexB, ihog, ec, robo2, fra, stan, CtBP, shg, drl, klar, jumu, ds, rump, Egfr, ogre, Act5C, Nrx-IV,
Delta, Mi-2, Lam, CBP, 18w, Tollo, hh, Cirl, Src42A, XNP, sinu, ptc, gukh, pzg, kug, sdk, Inx3, Psi, ci, grh
